Organism: Homo sapiens
Source: Harmonizome dataset JASPAR Predicted Human Transcription Factor Targets 2025
Set type: transcription factor
Association: target gene-transcription factor associations predicted using known transcription factor binding site motifs
Measurement: association by computational motif search

Genes (967):
MMP12, CA7, NME9, INTS8, H4C15, MEX3C, SSX4, RAB37, DPRX, H2AC11, RPS21, SPRR2E, CT45A8, NCAPD2, ZSCAN16, MC5R, H3C7, ARL17B, RALYL, CDH19, KLRC4-KLRK1, PCNA, PELP1, SCGB1C2, PATE4,
HSPA4L, NCLN, SNAPC1, SNX1, CIAO2A, IL9R, DEDD2, TARP, ITPR3, COMMD2, ACOT12, TSPY10, H2BC4, GPX2, ZNF14, ZIC1, PNKD, OPN1MW3, ALG10B, SPDL1, RNF148, SRRM5, CRTAM, NRF1, FGF12,
RBM33-DT, FBF1, SPATA17, CDS2, BUB1B-PAK6, OR13A1, ACSL5, NUDT4B, SLC39A13-AS1, SERPINA6, RAD9B, EHHADH, OR5AS1, PMM1, ANKK1, TECRL, THSD4, CSNK2B, DSCAM, GRIK5, RBSN, HTR1E, ETV1, UMOD, NMUR2,
CYP4F2, CCDC125, CLEC4C, ACSM5, DDX27, HERC6, SAMD13, ALDH9A1, RNF19A, PCDHA6, ZNF98, ALDOB, MARK1, GPRC5C, ZFP69B, KCNH8, TMED2, ATIC, RAB7A, TNFRSF10D, CAPN13, FRS3, TOMM6, GYPE, RSU1,
CHD1L, PMPCB, NOBOX, FMO5, CT45A7, ARFIP1, UNC45A, FMC1-LUC7L2, KATNA1, SPATA31G1, ETAA1, POLK, PIGU, DEFB113, MOGAT1, ELOB, IFT88, PDK3, GREM2, MUC7, RBM19, AKAP3, GEMIN4, SLC35G4, TAB2,
CATSPERT, BARHL2, CBR4, SLC13A1, MS4A3, GPR82, PARN, DHX40, MYT1L, STK17B, RFX3, MEIOC, MS4A4A, MTNR1A, LMO3, PKN1, IARS1, WDR41, SLCO1B1, BIRC3, MOB1A, VTA1, FLG2, RBMXL3, WDR11,
CCDC121, SOX5, MRPL51, FZR1, OTUD5, BHMT2, ATP5MF, ATP5MF-PTCD1, PTCD1, CD69, PLK1, DYNLT5, VIPR1, AEN, NCAM1, TGM3, GSTA3, P2RX3, DCAF11, ERVV-1, BEND3, STRIP1, HOXA3, CBLL1, EIF3F,
ERLIN1, NUTM1, NOP10, PRSS48, MOCS3, SHPRH, ZSCAN25, ZNF454, CCDC169-SOHLH2, SERPINA3, RNF122, UCP2, ZNF292, NHLRC2, DCLRE1A, PTPRG, MTFR1, KLRC4, CCNB1, OR9Q1, FIP1L1, TRMT10B, CRLF2, ZIM3, CEP89,
FAAP24, NKTR, INSL3, BLZF1, NME7, SF3B1, VN1R1, YJU2B, SMN2, SMN1, GPR22, EXTL2, SYNE2, MINAR1, FAM117B, ZNF143, RCC2, KLRF2, CLIP4, RHOXF1, SLTM, AMBRA1, PYY, NAGS, LETMD1,
CDC14A, CYB5R4, STARD10, AKR1B10, USP7, GDNF, SORD, KMT5C, TPTE, PARD3, SLC25A51, SLC45A2, PTP4A1, CLDN10, CILK1, OR2T6, ZMYND11, HNF4G, KIF2A, RNF4, USP9Y, NPIPB3, NPIPB4, MAB21L2, TPD52L2,
RPL14, DYRK1A, TJP3, OGFOD2, EMP3, SPINT2, CD36, ODAD1, NEUROD6, IFIT5, SERPIND1, GADD45GIP1, AIFM2, AGO1, OR6Y1, SMIM10L2B, ERICH2, ADARB1, APOBEC3F, PEPD, NLRP9, ZNF534, AHCY, PRKAG3, KLHL10,
CRK, TNFAIP8L2-SCNM1, TIPE2, TRDN, GOSR2, SLC10A6, CHRNG, NPAT, ATM, FICD, RGS5, METTL22, TDRD3, SIRT5, METTL3, CDADC1, MAPK13, MSANTD3-TMEFF1, OR12D1, POTEB3, ALKBH8, FRAT1, GLRX5, LYRM9, LAPTM5,
H2BC15, PA2G4, MPC1L, HOXB7, TAL1, RGPD5, PPP4R3C, DDC, F2RL2, CDY2A, ERCC6, KLHL38, RGPD8, GDF3, EEF1B2, NDUFS1, GARIN1B, RGS9BP, LRRC70, HMMR, NUDCD2, PYDC2, HADHB, ZNF883, DEPTOR,
ABCA1, CORO7-PAM16, SND1, EIF2B2, LY6E, DCLRE1B, SMIM7, GARIN2, JUP, FASN, ODF1, DIO2, CDY1, CCDC180, RAB21, PTPRU, FRAS1, RDH11, RSL24D1, KBTBD13, RASL12, PDE1A, TUBG2, OR4D9, SMARCAD1,
MIPEP, SFT2D3, PSPH, CCT6A, ZNF532, CPPED1, FAM53A, NBPF19, UBP1, PEX19, OR13C3, DIAPH2, RGPD2, AZIN2, PRSS35, RBMXL2, NDUFA9, PHAF1, DLST, AQP7, IRGM, PCDHGA10, PCDHB5, CHIA, CCNG1,
PAQR6, TMEM106B, CD3D, UFD1, MED21, MOV10L1, HIF1AN, CNOT4, ARMC1, SENP8, GPR107, GTPBP8, SEC13, TSPAN14, FOXG1, ARL5B, NSUN6, RBP1, TMEM144, PYROXD1, WDR45, ADAMDEC1, ZNF214, GNRH2, BEND5,
ZNF626, EIF2B3, BANP, LRPAP1, RXFP3, CUTA, TMBIM4, SPINT1, PELI1, GCM1, CEP44, CYP21A2, WDR76, MFAP1, ZNF439, SLC7A11, HNRNPA1L2, CDH10, FNIP2, KLC1, DMD, LRP12, SLC16A13, BMPR2, HSPA1A,
NEDD4, NBAS, CDC42EP3, REXO2, TUBGCP4, GPR32, SYMPK, TIMM8A, RNF166, CTU2, ABCB4, POLR3C, EFNA1, ARMH1, RNF44, ZNF791, SLC13A3, TM9SF4, POLR1B, LRRC43, DCBLD1, MBD4, RNASE13, KRT23, PRAMEF33,
ATP6V0D1, DRGX, CT45A10, ZNF501, WFDC11, ZNF280C, TBX20, KIF20B, RPS12, RPL36A-HNRNPH2, BTK, RPL36A, RTP4, DNASE2B, MBTPS1, HMSD, NRAS, PPP3CA, ANO2, CENPU, ZNF45, PLEKHS1, LAPTM4A, CBX2, CHAC2,
SLC25A2, SAMD7, POSTN, EFCAB3, OR1L1, TBC1D17, CYB561A3, SIL1, DNAJB13, OR2J3, PLRG1, SPANXN1, UTP20, SMARCAL1, BLK, MEIG1, PKN2, EXD1, MAP2K5, NOS1AP, IER5, DDB2, CYP2D7, MTIF2, INTS6L,
SLC35A5, PCDH9, RAB29, SAMSN1, TNFAIP6, LDLR, SPACA3, VMP1, ALDH1A1, GTPBP10, TMEM191B, NSRP1, ARID5B, SHROOM3, ZNF331, FEZF1, ESF1, VGLL1, LAP3, BUB1B, WARS1, ABCA9, NBPF6, PXDNL, RADX,
AP1G1, PTPMT1, LRRC74A, ANGEL1, DHRS7, NUTM2F, TTC1, STIL, TRIO, KCNS3, FEM1C, FKBPL, SPDYE2, SPDYE2B, SPDYE1, TCP11L2, BAZ2B, GGPS1, CFAP20, KRTAP1-4, PLEKHB1, NUDC, H2AL3, RP1L1, RNF103,
RPS20, OR4N2, JAM2, ATP6V0E2, ASXL2, HECA, CFI, H2BW1, COQ4, OR5I1, ZNF442, CAVIN4, POMP, XDH, SUN3, SLC13A4, MRPS14, EPHB1, ZNF428, ABCB1, ZC3HAV1, WNT5A, ADGB, RSRC2, TBXAS1,
DLGAP3, UTRN, LMAN2, RNF133, SULT2A1, DELE1, PPARGC1A, EFHB, RAB5A, ANGPTL3, LIPM, SNCAIP, RSPH9, CENPVL1, TMEM268, SLC25A48, AAK1, CLEC2D, SPANXA2, PCM1, MB21D2, PTCD2, TBC1D31, SEMA6D, PAAF1,
COA4, ALDH1L1, CAV2, OR4N4, OR4N4C, ZNF559, ITGAE, TTC39C, RGS7BP, OR5P3, BCO1, SGPP2, RNF7, PTRH2, LTA, OSBPL10, MCTP2, TUBAL3, PCDHB12, TMEM184B, DDAH2, TTC3, GPR34, RBM28, CABS1,
CAGE1, FER, NEK8, MAPK6, ZFAND4, ZNF133, OTP, USP21, DAXX, ARHGAP42, CCNB1IP1, KIF5B, MYO1E, KLHDC1, RPL18, CCDC73, IFI27L1, GIMAP5, DTD1, H3-5, PTPN21, ELOC, MRPL46, MRPS11, HMG20A,
AARS2, ZNF670, MTERF3, DDX11, DUOX1, LPAR4, CITED2, GASK1A, NEB, ZNF184, CDH9, ZBED5, CABIN1, ARMCX5-GPRASP2, SHQ1, COQ8B, SYT14, RPS23, ANKRD61, MTFMT, GZMA, SANBR, BPIFC, OTOP3, GZF1,
ALYREF, GCNT7, CHURC1-FNTB, CNOT3, ATG9B, PPARG, OR4K1, TAX1BP1, SYNGAP1, PROS1, PSMC5, ASCC2, CLDN25, ZNF571, RRP8, ILK, SERPINI1, PDCD10, ZBTB35, FAR2, ACSS3, PSMA7, TARBP2, PIK3CA, CEACAM6,
RAPGEF6, MINAR2, CDK11A, CDK11B, ABHD16B, DPY19L3, POLR1H, MARS1, MMAB, ISY1-RAB43, TIMD4, LINC02268, ZAR1, FDFT1, IGF1, TMCO2, PM20D1, NSA2, TMPRSS11B, PRPF38A, TEX50, CELA2A, HTATIP2, LRRC61, ACTR3,
RFXAP, WFDC10B, UBXN10, TAS2R19, SLC30A7, FILIP1L, CHST10, TCF3, CALM1, SSX2B, GALNT15, SDF2, TNKS2, GRN, ACTN2, IFNB1, CST7, USP4, UBR1, PGLYRP4, HVCN1, TMIGD2, MCM10, MMP3, CBX6,
ACTR3C, AGMO, LOX, CSPP1, NPL, MED25, PRR23D2, ATXN1L, EPN2, ZNF575, SNRNP35, OR6N1, TRIM2, PRAMEF26, TAS2R30, KCNV2, C1GALT1, MDC1, TUBB, MED12, RBM7, TAS2R7, COX7B2, NBPF20, NBPF10,
NBPF15, SOD1, PROC, PELI3, SPANXN4, DCK, ARAP1, SLC37A3, RAB19, AQP4, STAG2, URAD, MRPL30, MS4A12, ZNF85, ARHGEF19, MRPS23, DNTT, BCS1L, CLINT1, DEFA5, MRPL50, POTEF, CDR2, KCNK6,
UFC1, TRIML1, HHLA2, RRN3, LSM12, RORA, RLN3, MATN2, LRTM1, COQ5, FOLH1, UQCRB, BOC, MAP4K4, CTHRC1, PRSS51, IGFL3, BHLHA15, SLC25A45, RPP30, SLC2A3, ADAM22, TAS2R20, TSLP, CHMP2B,
CEMIP2, TNNT3, AHSA1, VIPAS39, TRIM58, SLC26A8, ZNF654, SRGAP1, LGALS16, ST6GALNAC6, ADA2, LAMC2, FOLR2, MRPL15, DIRAS2, PRPSAP2, RBM46, CASP6, WIF1, AP1AR, SBDS, DNAJC8, ZBTB41, PPID, TMEM119,
H4C7, TNFRSF1A, GOLGA4, ZNF674, TMEM94, CFHR5, TNNI1, NFKBIB, DNAAF11, ZNF8, ZBTB33, LILRB1, PGAP1, ERG, TAFA1, PTPN22, AACS, TGM2, NDUFS4, ZNF497, VPS29, PTGER1, KRTAP5-11, NKD1, FIGN,
KLF11, TNFSF13B, ARPC3, GP5, CTSS, BCAP29, COMMD3, COMMD3-BMI1, ADPGK, FANCI, SF3A3, RDH8, VAMP5, CDK12, LTF, NCOA3, ZFAND6, MRNIP, DSC3, TUT7, TMPRSS11A, TMPPE, GLB1, ZBTB26, OR4X1,
TNFSF8, SP8, TMCO1, CLCA4, CFAP418, CCDC112, PYDC1, RGL4, AARSD1, DUSP12, POLDIP3, NMNAT2, NDUFA5, CXXC1, REELD1, WDPCP, RTF2, CWF19L2, C1QTNF3, FTSJ1, OR4C5, FAM209A, BRMS1L, OR4C45, BRIP1,
TBX15, JAK2, OR11H2, FOXN3, BABAM1, TRAF6, MOGAT2, DAPK3, LONRF3, SLC25A15, BOD1L1, OR13F1, XRN2, HIVEP2, OR1N1, ZNF566, PNRC1, AFAP1, RETREG2, RIMS1, SPANXB1, CMPK2, ATP10B, B3GALT2, FHIT,
PRDX1, MCHR2, ATP10D, FBLN5, ENTHD1, BRINP2, RPP14, HTD2, DDX19A, SELENOP, OR2D3, TUBB6, RNF14, GXYLT2, ZWILCH, ZP2, ARHGAP11A-SCG5

Gene set: SOX12
SRY (sex determining region Y)-box 12. Members of the SOX family of transcription factors are characterized by the presence of a DNA-binding high mobility group (HMG) domain, homologous to the HMG box of sex-determining region Y (SRY). Forming a subgroup of the HMG domain superfamily, SOX proteins have been implicated in cell fate decisions in a diverse range of developmental processes. SOX transcription factors have diverse tissue-specific expression patterns during early development and have been proposed to act as target-specific transcription factors and/or as chromatin structure regulatory elements. The protein encoded by this gene was identified as a SOX family member based on conserved domains, and its expression in various tissues suggests a role in both differentiation and maintenance of several cell types. [provided by RefSeq, Jan 2013] (NCBI Entrez Gene Database, 6666)
Link: https://ncbi.nlm.nih.gov/gene/6666
